# sodium-dependent phosphate transport

Organism: Mus musculus
Source: Gene Ontology annotations
Aspect: biological process
Evidence codes: IBA biological aspect of ancestor; IDA direct assay; IEA electronic annotation; ISO sequence orthology; ISS sequence or structural similarity

The directed movement of phosphate into, out of or within a cell, or between cells, by means of some agent such as a transporter or pore, by a mechanism dependent upon sodium ions.

Genes annotated directly (8):
- Slc17a1 (solute carrier family 17 (sodium phosphate), member 1): involved in, ISS; IBA; IEA; ISO
- Slc17a4 (solute carrier family 17 (sodium phosphate), member 4): involved in, IBA; IEA; ISO
- Slc17a6 (solute carrier family 17 (sodium-dependent inorganic phosphate cotransporter), member 6): involved in, IDA PMID:33440152; ISS; ISO
- Slc17a7 (solute carrier family 17 (sodium-dependent inorganic phosphate cotransporter), member 7): involved in, IDA PMID:29642010; IDA PMID:33440152; ISO
- Slc17a8 (solute carrier family 17 (sodium-dependent inorganic phosphate cotransporter), member 8): involved in, ISS
- Slc34a1 (solute carrier family 34 (sodium phosphate), member 1): involved in, IEA; IBA
- Slc34a2 (solute carrier family 34 (sodium phosphate), member 2): involved in, IEA; IBA; ISO
- Slc34a3 (solute carrier family 34 (sodium phosphate), member 3): involved in, IEA; IBA; ISO

Identifier: GO:0044341
Parent terms: is a phosphate ion transport
